Transcription factor: Rag1 (recombination activating 1) (part 1 of 3)
Species: Mus musculus
Database: TFLink, small- and large-scale evidence

Targets (12483):
1110004F10Rik 1500011B03Rik 1700001J03Rik 1700001O22Rik 1700003F12Rik 1700010I14Rik 1700020L13Rik 1700025B11Rik 1700028J19Rik 1700056E22Rik 1700064H15Rik 1700067P10Rik 1700084M14Rik 1810010H24Rik 1810024B03Rik 1810049J17Rik 1810062G17Rik 2010109A12Rik 2010315B03Rik 2200002D01Rik 2210016L21Rik 2310009B15Rik 2310022A10Rik 2310033P09Rik 2310057M21Rik
2310061I04Rik 2410002F23Rik 2510039O18Rik 2610008E11Rik 2610021A01Rik 2610318N02Rik 2700049A03Rik 2810021J22Rik 2810408A11Rik 2900026A02Rik 3110001I22Rik 3110070M22Rik 3300002I08Rik 4833439L19Rik 4921504E06Rik 4930404H24Rik 4930444P10Rik 4930447C04Rik 4930503L19Rik 4930507D05Rik 4930519G04Rik 4930519P11Rik 4930522L14Rik 4930523C07Rik 4930524J08Rik
4930535I16Rik 4930544D05Rik 4930550C14Rik 4930553M12Rik 4930558K02Rik 4930579F01Rik 4931422A03Rik 4933406P04Rik 4933407L21Rik 4933408J17Rik 4933424G06Rik 4933427D14Rik 4933428M09Rik 4933430I17Rik 5730522E02Rik 6430548M08Rik 6430550D23Rik 6820408C15Rik 8030441M13Rik 9130008F23Rik 9130213A22Rik 9130230L23Rik 9430015G10Rik 9530068E07Rik A130051J06Rik
A130057D12Rik A330017A19Rik A330070K13Rik A430033K04Rik A630001G21Rik A630010A05Rik A630076J17Rik A730015C16Rik A730061H03Rik A730071L15Rik A830005F24Rik A830031A19Rik A930002H24Rik A930003A15Rik A930004D18Rik A930033H14Rik AA474408 Aaas Aacs Aagab Aak1 Aamdc Aamp Aanat Aar2
Aars1 Aars2 Aarsd1 Aasdh Aasdhppt Aatf Aatk AB124611 Abat Abca1 Abca12 Abca13 Abca17 Abca2 Abca3 Abca4 Abca5 Abca7 Abcb10 Abcb1b Abcb4 Abcb5 Abcb6 Abcb7 Abcb8
Abcb9 Abcc1 Abcc10 Abcc2 Abcc3 Abcc4 Abcc5 Abcd1 Abcd3 Abcd4 Abce1 Abcf1 Abcf2 Abcf3 Abcg1 Abcg2 Abcg3 Abcg4 Abhd10 Abhd11 Abhd12 Abhd12b Abhd13 Abhd15 Abhd16a
Abhd17a Abhd17b Abhd17c Abhd18 Abhd2 Abhd3 Abhd4 Abhd5 Abhd6 Abhd8 Abi1 Abi2 Abi3 Abitram Abl1 Abl2 Ablim1 Ablim2 Abr Abra Abraxas1 Abraxas2 Abt1 Abtb1 Abtb2
Abtb3 Acaa1a Acaa2 Acaca Acacb Acad10 Acad11 Acad12 Acad8 Acad9 Acadl Acadm Acads Acadsb Acadvl Acan Acap1 Acap2 Acap3 Acat1 Acat2 Acat3 Acbd3 Acbd4 Acbd5
Acbd6 Acbd7 Accs Acd Ace Acer2 Acer3 Ache Acin1 Ackr3 Acly Acmsd Aco1 Aco2 Acot13 Acot2 Acot6 Acot7 Acot8 Acot9 Acox1 Acox3 Acp1 Acp2 Acp3
Acp5 Acp6 Acsbg1 Acsf2 Acsf3 Acsl1 Acsl3 Acsl4 Acsl6 Acsm1 Acsm2 Acsm3 Acss1 Acss2 Acta2 Actb Actg1 Actl10 Actl6a Actl7a Actn1 Actn2 Actn3 Actn4 Actr10
Actr1a Actr1b Actr2 Actr3 Actr3b Actr5 Actr6 Actr8 Actrt3 Acvr1 Acvr1b Acvr1c Acvr2a Acvr2b Acvrl1 Acy1 Acyp1 Ada Adad1 Adam10 Adam11 Adam12 Adam15 Adam17 Adam19
Adam23 Adam3 Adam33 Adam8 Adam9 Adamdec1 Adamts1 Adamts10 Adamts13 Adamts14 Adamts17 Adamts20 Adamts3 Adamts6 Adamts7 Adamts8 Adamtsl2 Adamtsl4 Adamtsl5 Adap1 Adar Adarb1 Adat1 Adat2 Adat3
Adck1 Adck2 Adck5 Adcy3 Adcy7 Adcy9 Add1 Add3 Adgra2 Adgra3 Adgrb1 Adgrb2 Adgre4 Adgre5 Adgrg1 Adgrl1 Adgrl2 Adgrl3 Adh5 Adi1 Adipoq Adipor1 Adipor2 Adk Adnp
Adnp2 Ado Adora1 Adora2a Adora2b Adpgk Adprh Adprm Adprs Adra2b Adrb2 Adrm1 Adsl Adss1 Adss2 Aebp1 Aebp2 Aen Afap1 Afap1l1 Afdn Aff1 Aff4 Afg1l Afg2a
Afg3l1 Afg3l2 Afmid Afp Aftph Agap3 Agbl3 Agbl5 Agfg1 Agfg2 Aggf1 Agk Agl Ago1 Ago2 Ago3 Ago4 Agpat1 Agpat2 Agpat3 Agpat4 Agpat5 Agps Agr3 Agrn
Agrp Agtpbp1 Agtrap Ahctf1 Ahcy Ahcyl1 Ahcyl2 Ahdc1 Ahi1 Ahnak Ahnak2 Ahrr Ahsa1 Ahsa2 Ahsg AI182371 AI854703 AI987944 Aicda Aida Aif1 Aifm1 Aifm3 Aig1 Aim2
Aimp1 Aimp2 Aip Aire Airim Ajm1 Ajuba Ak1 Ak2 Ak3 Ak4 Ak5 Ak6 Ak8 Ak9 Akain1 Akap1 Akap10 Akap11 Akap12 Akap13 Akap17b Akap4 Akap7 Akap8
Akap8l Akap9 Akip1 Akirin1 Akirin2 Akna Aknad1 Akr1a1 Akr1b1 Akr1b10 Akr1c13 Akr1c14 Akr1e1 Akr7a5 Akt1 Akt1s1 Akt2 Akt3 Aktip Alad Alas1 Alcam Aldh16a1 Aldh18a1 Aldh1a3
Aldh1b1 Aldh2 Aldh3a2 Aldh3b1 Aldh4a1 Aldh5a1 Aldh6a1 Aldh7a1 Aldh9a1 Aldoa Aldob Aldoc Alg1 Alg10 Alg11 Alg12 Alg13 Alg14 Alg2 Alg3 Alg5 Alg6 Alg8 Alg9 Alkbh1
Alkbh2 Alkbh3 Alkbh4 Alkbh5 Alkbh6 Alkbh7 Alkbh8 Alms1 Alox12e Alox5 Alox5ap Aloxe3 Alpk3 Alpl Als2 Als2cl Alyref Alyref2 Amacr Ambn Ambra1 Amd1 Amdhd1 Amdhd2 Amer1
Amer3 Amfr Amhr2 Amigo1 Amigo2 Amigo3 Ammecr1 Ammecr1l Amn1 Amot Amotl1 Ampd2 Ampd3 Amph Amy1 Amz1 Amz2 Anapc1 Anapc10 Anapc11 Anapc13 Anapc15 Anapc16 Anapc2 Anapc4
Anapc5 Anapc7 Ang Angel1 Angel2 Angpt1 Angptl1 Angptl2 Angptl3 Angptl4 Angptl7 Ank Ank1 Ank2 Ank3 Ankdd1b Ankef1 Ankfy1 Ankhd1 Ankib1 Ankle1 Ankle2 Ankmy2 Ankra2 Ankrd10
Ankrd12 Ankrd13a Ankrd13b Ankrd13c Ankrd13d Ankrd16 Ankrd17 Ankrd2 Ankrd22 Ankrd23 Ankrd24 Ankrd26 Ankrd27 Ankrd28 Ankrd29 Ankrd34a Ankrd34b Ankrd35 Ankrd37 Ankrd39 Ankrd40 Ankrd42 Ankrd44 Ankrd46 Ankrd50
Ankrd52 Ankrd54 Ankrd55 Ankrd6 Ankrd60 Ankrd9 Anks1 Anks1b Anks3 Anks6 Ankub1 Ankzf1 Anln Ano1 Ano10 Ano3 Ano6 Ano8 Anp32a Anp32b Anp32e Antkmt Antxr2 Anxa11 Anxa2
Anxa4 Anxa5 Anxa6 Anxa7 Aoc1 Aoc1l3 Aox2 Aox4 Ap1ar Ap1b1 Ap1g1 Ap1g2 Ap1m1 Ap1s1 Ap1s2 Ap1s3 Ap2a1 Ap2a2 Ap2b1 Ap2m1 Ap2s1 Ap3b1 Ap3d1 Ap3m1 Ap3m2
Ap3s1 Ap3s2 Ap4b1 Ap4e1 Ap4m1 Ap4s1 Ap5b1 Ap5m1 Ap5s1 Ap5z1 Apaf1 Apba1 Apba2 Apba3 Apbb1 Apbb1ip Apbb2 Apbb3 Apc Apc2 Apcdd1 Apeh Apex1 Apex2 Aph1a
Aph1b Aph1c Api5 Apip Aplf Aplp2 Apmap Apobec1 Apobec2 Apobec3 Apobec4 Apobr Apoe Apoh Apol6 Apold1 Apoo Apool App Appbp2 Appl1 Appl2 Aprt Aptx Aqp3
Aqp6 Aqr Araf Arap1 Arap2 Arb2a Arc Arcn1 Arel1 Arf1 Arf2 Arf3 Arf4 Arf5 Arf6 Arfgap1 Arfgap2 Arfgap3 Arfgef1 Arfgef2 Arfip1 Arfip2 Arfrp1 Arg1 Arg2
Arglu1 Arhgap1 Arhgap10 Arhgap11a Arhgap12 Arhgap15 Arhgap17 Arhgap18 Arhgap19 Arhgap20 Arhgap21 Arhgap22 Arhgap23 Arhgap24 Arhgap25 Arhgap26 Arhgap27 Arhgap28 Arhgap29 Arhgap30 Arhgap31 Arhgap32 Arhgap33 Arhgap35 Arhgap39
Arhgap4 Arhgap45 Arhgap6 Arhgap8 Arhgap9 Arhgdia Arhgdib Arhgef1 Arhgef10 Arhgef10l Arhgef11 Arhgef12 Arhgef16 Arhgef17 Arhgef19 Arhgef2 Arhgef25 Arhgef26 Arhgef28 Arhgef3 Arhgef37 Arhgef38 Arhgef39 Arhgef4 Arhgef40
Arhgef5 Arhgef6 Arhgef7 Arhgef9 Arid1a Arid1b Arid2 Arid3a Arid3b Arid3c Arid4a Arid4b Arid5a Arid5b Arih1 Arih2 Ark2n Arl1 Arl10 Arl13b Arl14ep Arl15 Arl16 Arl2 Arl2bp
Arl3 Arl4a Arl4c Arl4d Arl5a Arl5b Arl5c Arl6 Arl6ip1 Arl6ip4 Arl6ip5 Arl6ip6 Arl8a Arl8b Armc1 Armc10 Armc5 Armc6 Armc7 Armc8 Armc9 Armcx1 Armcx2 Armcx3 Armcx4
Armcx5 Armcx6 Armh1 Armh3 Arnt Arpc1a Arpc1b Arpc2 Arpc3 Arpc4 Arpc5 Arpc5l Arpp19 Arpp21 Arrb1 Arrb2 Arrdc1 Arrdc2 Arrdc3 Arrdc4 Arsa Arsb Arsg Arsi Arsk
Art4 Arv1 Arvcf Arx As3mt Asah1 Asap1 Asap2 Asap3 Asb1 Asb13 Asb15 Asb2 Asb3 Asb4 Asb6 Asb7 Asb8 Ascc1 Ascc2 Ascc3 Ascl4 Asf1a Asf1b Asgr2
Ash1l Ash2l Asic5 Asl Asns Asnsd1 Asph Asphd1 Asphd2 Aspm Aspn Aspscr1 Asrgl1 Ass1 Aste1 Astl Astn1 Asxl1 Asxl2 Atad1 Atad2 Atad2b Atad3a Atad5 Atat1
Ate1 Atf1 Atf2 Atf4 Atf5 Atf6 Atf7 Atf7ip Atg10 Atg101 Atg12 Atg13 Atg14 Atg16l1 Atg16l2 Atg2a Atg2b Atg3 Atg4a Atg4b Atg4c Atg4d Atg5 Atg7 Atg9a
Atg9b Atic Atl1 Atl2 Atl3 Atm Atmin Atn1 Atosa Atosb Atox1 Atp10a Atp10d Atp11a Atp11b Atp11c Atp13a1 Atp13a2 Atp13a3 Atp13a4 Atp13a5 Atp1a1 Atp1a2 Atp1b1 Atp1b2
Atp1b3 Atp23 Atp2a1 Atp2a2 Atp2a3 Atp2b1 Atp2b4 Atp2c1 Atp5f1a Atp5f1b Atp5f1c Atp5f1d Atp5f1e Atp5if1 Atp5mc1 Atp5mc2 Atp5mc3 Atp5me Atp5mf Atp5mg Atp5mj Atp5mk Atp5pb Atp5pd Atp5pf
Atp5po Atp6ap1 Atp6ap2 Atp6v0a1 Atp6v0a2 Atp6v0b Atp6v0c Atp6v0d1 Atp6v0d2 Atp6v0e Atp6v0e2 Atp6v1a Atp6v1b1 Atp6v1b2 Atp6v1c1 Atp6v1d Atp6v1e1 Atp6v1f Atp6v1g1 Atp6v1g2 Atp6v1h Atp7a Atp7b Atp8a1 Atp8b2
Atp9a Atp9b Atpaf1 Atpaf2 Atpsckmt Atr Atraid Atrip Atrn Atrnl1 Atrx Atxn1 Atxn10 Atxn1l Atxn2 Atxn2l Atxn3 Atxn7 Atxn7l1 Atxn7l2 Atxn7l3 Atxn7l3b AU040320 AU041133 Auh
Aunip Aup1 Aurka Aurkaip1 Aurkb Auts2 Aven Avl9 Avp Avpi1 AW146154 AW554918 Axdnd1 Axin1 Axin2 Axl AY074887 Azgp1 Azi2 Azin1 Azin2 B230217C12Rik B230307C23Rik B2m B3galnt1
B3galnt2 B3galt2 B3galt4 B3galt5 B3galt6 B3gat3 B3glct B3gnt2 B3gnt3 B3gnt5 B3gnt8 B3gnt9 B430305J03Rik B4galnt1 B4galnt3 B4galt1 B4galt3 B4galt4 B4galt5 B4galt7 B4gat1 B930094E09Rik B9d1 B9d2 Babam1
Babam2 Bacc1 Bace1 Bach1 Bach2 Bad Bag1 Bag2 Bag3 Bag4 Bag5 Bag6 Bahcc1 Bahd1 Baiap2 Baiap3 Bak1 Bambi Banf1 Bank1 Banp Bap1 Bard1 Barhl1 Basp1
Batf Batf2 Bax Baz1a Baz1b Baz2a Baz2b BB014433 BB019430 Bbc3 Bbip1 Bbof1 Bbs1 Bbs10 Bbs12 Bbs2 Bbs4 Bbs5 Bbs9 Bbx BC024978 BC025920 BC034090 BC035044 BC049762
BC051665 BC106179 Bcap29 Bcap31 Bcar3 Bcas2 Bcas3 Bcat1 Bcat2 Bccip Bcdin3d Bckdha Bckdhb Bckdk Bcl10 Bcl11a Bcl11b Bcl2 Bcl2l1 Bcl2l11 Bcl2l12 Bcl2l13 Bcl2l14 Bcl2l15 Bcl2l2
Bcl3 Bcl6 Bcl6b Bcl7a Bcl7b Bcl7c Bcl9 Bcl9l Bclaf1 Bclaf3 Bco2 Bcor Bcorl1 Bcr Bcs1l Bdh1 Bdh2 Bdkrb1 Bdp1 Becn1 Begain Bend3 Bend4 Bend5 Bend6
Bend7 Best1 Best2 Bet1 Bet1l Bfar Bfsp2 Bhlha15 Bhlhb9 Bhlhe40 Bhlhe41 Bicd1 Bicd2 Bicdl1 Bicral Bid Bik Bin1 Bin2 Bin3 Birc2 Birc3 Birc5 Birc6 Bivm
Blcap Blm Blmh Blnk Bloc1s1 Bloc1s2 Bloc1s3 Bloc1s4 Bloc1s5 Bloc1s6 Bltp1 Bltp3a Bltp3b Blvra Blvrb Blzf1 Bmal1 Bmal2 Bmerb1 Bmf Bmi1 Bmp1 Bmp2k Bmp4 Bmp7
Bmper Bmpr1a Bmpr2 Bms1 Bmyc Bnc2 Bnip1 Bnip2 Bnip3 Bnip3l Bod1 Bod1l Bola1 Bola2 Bola3 Boll Bop1 Bora Borcs5 Borcs6 Borcs7 Borcs8 Bpgm Bphl Bpnt1
Bpnt2 Bptf Braf Brap Brat1 Brca1 Brca2 Brcc3 Brd1 Brd10 Brd2 Brd3 Brd4 Brd7 Brd8 Brd9 Brdt Brf1 Brf2 Bri3 Bri3bp Brinp1 Brip1 Brix1 Brk1
Brme1 Brms1 Brms1l Brox Brpf1 Brpf3 Brsk2 Brwd1 Brwd3 Bscl2 Bsdc1 Bsg Bsn Bspry Bst1 Bst2 Btaf1 Btbd1 Btbd10 Btbd19 Btbd2 Btbd3 Btbd6 Btbd7 Btbd8
Btbd9 Btc Btd Btf3 Btf3l4 Btg1 Btg1c Btg3 Btk Btla Btn1a1 Btnl4 Btrc Bub1 Bub1b Bub3 Bud13 Bud23 Bud31 Bysl Bzw1 Bzw2 C1d C1galt1 C1galt1c1
C1qbp C1ql1 C1ql3 C1ql4 C1qtnf1 C1qtnf2 C1qtnf4 C1qtnf6 C1rb C1rl C2 C2cd2 C2cd2l C2cd3 C2cd4a C2cd4d C2cd5 C3ar1 C730034F03Rik C8g Ca11 Ca12 Ca13 Ca15 Ca2
Ca3 Ca7 Ca9 Caap1 Cab39 Cab39l Cabin1 Cables2 Cabp1 Cabyr Cacfd1 Cacna1a Cacna1c Cacna1e Cacna1g Cacna2d2 Cacna2d4 Cacnb1 Cacnb2 Cacnb3 Cacng2 Cacng3 Cacng4 Cacng6 Cactin
Cacybp Cad Cadm1 Cadm4 Cage1 Calcb Calcoco1 Calcrl Cald1 Calhm2 Calm1 Calm2 Calm3 Calr Calr3 Calr4 Calu Camk1d Camk1g Camk2a Camk2b Camk2d Camk2g Camk2n1 Camk2n2
Camk4 Camkk1 Camkk2 Camkmt Camkv Caml Camsap1 Camsap2 Camsap3 Camta1 Camta2 Cand1 Cand2 Cant1 Canx Cap1 Cap2 Capn1 Capn10 Capn12 Capn13 Capn15 Capn2 Capn3 Capn5
Capn6 Capn7 Capns1 Caprin1 Caprin2 Capstert Capza1 Capza2 Capzb Card11 Card19 Card6 Card9 Carf Carhsp1 Carinh Carm1 Carmil1 Carmil3 Carnmt1 Cars1 Cars2 Casc3 Casd1 Cask
Caskin1 Caskin2 Casp2 Casp3 Casp4 Casp6 Casp7 Casp8 Casp8ap2 Casp9 Casq2 Cass4 Cast Castor1 Castor2 Casz1 Cat Catip Catsper2 Catspere2 Catsperg1 Catsperz Cbarp Cbfa2t2 Cbfa2t3
Cbfb Cbl Cblb Cblc Cbll1 Cbln1 Cbln3 Cbln4 Cbr1 Cbr2 Cbr3 Cbr4 Cbs Cbx1 Cbx2 Cbx4 Cbx5 Cbx6 Cbx7 Cbx8 Cby1 Cc2d1a Cc2d1b Ccar1 Ccar2
Ccdc107 Ccdc112 Ccdc116 Ccdc117 Ccdc12 Ccdc122 Ccdc124 Ccdc125 Ccdc126 Ccdc127 Ccdc13 Ccdc134 Ccdc137 Ccdc138 Ccdc14 Ccdc146 Ccdc148 Ccdc149 Ccdc15 Ccdc150 Ccdc157 Ccdc162 Ccdc163 Ccdc167 Ccdc169
Ccdc17 Ccdc170 Ccdc171 Ccdc174 Ccdc18 Ccdc181 Ccdc182 Ccdc186 Ccdc191 Ccdc24 Ccdc25 Ccdc28a Ccdc28b Ccdc30 Ccdc32 Ccdc34 Ccdc38 Ccdc40 Ccdc43 Ccdc47 Ccdc50 Ccdc51 Ccdc54 Ccdc57 Ccdc59
Ccdc6 Ccdc60 Ccdc61 Ccdc62 Ccdc63 Ccdc66 Ccdc69 Ccdc71 Ccdc71l Ccdc73 Ccdc74a Ccdc77 Ccdc78 Ccdc82 Ccdc83 Ccdc85b Ccdc85c Ccdc86 Ccdc87 Ccdc88a Ccdc88b Ccdc88c Ccdc9 Ccdc90b Ccdc91
Ccdc92 Ccdc92b Ccdc93 Ccdc97 Ccdc9b Cchcr1 Ccin Ccl11 Ccl2 Ccl22 Ccl25 Ccl27a Ccl6 Ccl9 Ccm2 Ccna2 Ccnb1 Ccnb1ip1 Ccnb2 Ccnb3 Ccnc Ccnd1 Ccnd2 Ccnd3 Ccndbp1
Ccne1 Ccne2 Ccnf Ccng1 Ccng2 Ccnh Ccni Ccnj Ccnjl Ccnk Ccnl1 Ccnl2 Ccno Ccnq Ccnt1 Ccnt2 Ccny Ccnyl1 Ccp110 Ccpg1 Ccr4 Ccr5 Ccr7 Ccr9 Ccs
Ccsap Ccser1 Ccser2 Cct2 Cct3 Cct4 Cct5 Cct6b Cct7 Cct8 Ccz1 Cd101 Cd151 Cd160 Cd164 Cd180 Cd19 Cd1d1 Cd1d2 Cd2 Cd200 Cd200r1 Cd209a Cd209b Cd209d
Cd22 Cd244a Cd247 Cd24a Cd27 Cd274 Cd28 Cd2ap Cd2bp2 Cd300e Cd300ld Cd320 Cd34 Cd36 Cd37 Cd38 Cd3d Cd3e Cd3g Cd4 Cd44 Cd46 Cd47 Cd48 Cd5
Cd52 Cd53 Cd55 Cd6 Cd68 Cd69 Cd7 Cd72 Cd79a Cd79b Cd81 Cd82 Cd83 Cd84 Cd8a Cd8b1 Cd9 Cd93 Cd96 Cd99l2 Cdadc1 Cdan1 Cdc123 Cdc14a Cdc14b
Cdc16 Cdc20 Cdc20b Cdc23 Cdc25a Cdc25b Cdc25c Cdc26 Cdc27 Cdc34 Cdc37 Cdc37l1 Cdc40 Cdc42 Cdc42bpa Cdc42bpg Cdc42ep1 Cdc42ep2 Cdc42ep3 Cdc42ep4 Cdc42se1 Cdc42se2 Cdc45 Cdc50a Cdc50c
Cdc5l Cdc6 Cdc7 Cdc73 Cdca2 Cdca3 Cdca4 Cdca5 Cdca7 Cdca7l Cdca8 Cdh10 Cdh13 Cdh18 Cdh2 Cdh20 Cdh23 Cdh24 Cdh4 Cdhr5 Cdin1 Cdip1 Cdipt Cdiptos Cdk1
Cdk10 Cdk11b Cdk12 Cdk13 Cdk14 Cdk15 Cdk16 Cdk17 Cdk18 Cdk19 Cdk2 Cdk20 Cdk2ap1 Cdk2ap2 Cdk4 Cdk5 Cdk5r1 Cdk5rap1 Cdk5rap2 Cdk5rap3 Cdk6 Cdk7 Cdk8 Cdk9 Cdkal1
Cdkl1 Cdkl2 Cdkl3 Cdkl4 Cdkl5 Cdkn1a Cdkn1b Cdkn2a Cdkn2aip Cdkn2c Cdkn2d Cdkn3 Cdnf Cdon Cdpf1 Cdr2 Cdr2l Cdrt4 Cds1 Cds2 Cdt1 Cdv3 Cdyl Cdyl2 Ceacam11
Ceacam16 Ceacam18 Cebpa Cebpb Cebpd Cebpg Cebpz Cebpzos Cecr2 Cela2a Celf1 Celf2 Celf5 Celf6 Celsr1 Celsr2 Celsr3 Cemip2 Cenatac Cenpa Cenpb Cenpc1 Cenpe Cenpf Cenph
Cenpi Cenpk Cenpl Cenpm Cenpn Cenpo Cenpp Cenpq Cenps Cenpt Cenpu Cenpv Cenpw Cenpx Cep104 Cep112 Cep120 Cep128 Cep131 Cep135 Cep152 Cep162 Cep164 Cep170 Cep170b
Cep19 Cep192 Cep20 Cep250 Cep290 Cep295 Cep295nl Cep350 Cep41 Cep44 Cep55 Cep57 Cep57l1 Cep63 Cep68 Cep70 Cep72 Cep76 Cep78 Cep83 Cep85 Cep85l Cep89 Cep95 Cep97
Cept1 Cercam Cerk Cerkl Cers1 Cers2 Cers4 Cers5 Cers6 Cert1 Ces1d Ces2b Ces3b Cetn2 Cetn3 Cetn4 Cfap119 Cfap126 Cfap144 Cfap157 Cfap184 Cfap20 Cfap20dc Cfap210 Cfap251
Cfap298 Cfap299 Cfap300 Cfap36 Cfap410 Cfap45 Cfap46 Cfap52 Cfap53 Cfap54 Cfap57 Cfap61 Cfap69 Cfap74 Cfap77 Cfap97 Cfap97d1 Cfdp1 Cfh Cfi Cfl1 Cfl2 Cflar Cgas Cggbp1
Cgn Cgref1 Cgrrf1 Ch25h Chac2 Chadl Chaf1a Chaf1b Champ1 Chchd1 Chchd2 Chchd2l2 Chchd3 Chchd4 Chchd5 Chchd6 Chchd7 Chd1 Chd1l Chd2 Chd3 Chd4 Chd6 Chd7 Chd8
Chd9 Chdh Chek1 Chek2 Cherp Chfr Chga Chic2 Chid1 Chka Chkb Chmp1a Chmp1b2 Chmp2a Chmp2b Chmp3 Chmp4b Chmp5 Chmp6 Chmp7 Chn1 Chn2 Chordc1 Chp1 Chp2
Chpf Chpf2 Chpt1 Chrac1 Chrdl2 Chrna9 Chrnb1 Chrne Chst10 Chst11 Chst12 Chst13 Chst14 Chst15 Chst2 Chst3 Chst8 Chsy1 Chtf18 Chtf8 Chtop Chuk Churc1 Ciao1 Ciao2a
Ciao2b Ciao3 Ciapin1 Ciart Cib1 Cib3 Cibar1 Cic Ciita Cilk1 Cimap1b Cimip2b Cimip3 Cimip5 Cinp Cip2a Cipc Cirbp Ciroz Cirsr Cisd1 Cisd2 Cisd3 Cish Cit
Cited1 Cited2 Cited4 Ciz1 Ckap2 Ckap2l Ckap4 Ckap5 Ckb Cklf Ckmt2 Cks1b Cks1brt Cks2 Clasp1 Clasp2 Clasrp Clba1 Clca1 Clcc1 Clcf1 Clcn1 Clcn2 Clcn3 Clcn4
Clcn5 Clcn6 Clcn7 Clcnka Cldn10 Cldn12 Cldn15 Cldn18 Cldn20 Cldn23 Cldn34c1 Cldn34c4 Cldn4 Cldnd1 Clec10a Clec12a Clec16a Clec2d Clec2i Clhc1 Clic1 Clic4 Clic5 Clint1 Clip1
Clip2 Clip3 Clk1 Clk2 Clk3 Clk4 Cln3 Cln5 Cln6 Cln8 Clns1a Clock Clp1 Clpb Clpp Clptm1 Clptm1l Clpx Clspn Clstn1 Clta Cltb Cltc Clu Cluh
Clybl Cmah Cmas Cmc1 Cmc2 Cmc4 Cmip Cmpk1 Cmpk2 Cmss1 Cmtm2b Cmtm3 Cmtm4 Cmtm6 Cmtm7 Cmtm8 Cmtr1 Cmtr2 Cmya5 Cnbd2 Cnbp Cndp2 Cnep1r1 Cnga1 Cngb3
Cnih1 Cnih2 Cnih3 Cnih4 Cnksr1 Cnksr3 Cnn2 Cnn3 Cnnm1 Cnnm2 Cnnm3 Cnnm4 Cnot1 Cnot10 Cnot11 Cnot12 Cnot2 Cnot3 Cnot4 Cnot6 Cnot6l Cnot7 Cnot8 Cnot9 Cnp
Cnppd1 Cnpy2 Cnpy3 Cnpy4 Cnr2 Cnrip1 Cnst Cntd1 Cntln Cntn2 Cntn4 Cntnap1 Cntnap2 Cntrl Cntrob Coa3 Coa4 Coa5 Coa6 Coa7 Coa8 Coasy Cobll1 Coch Cog1
Cog2 Cog3 Cog4 Cog5 Cog7 Cog8 Coil Col15a1 Col23a1 Col24a1 Col26a1 Col27a1 Col3a1 Col5a1 Col9a2 Colec10 Colgalt1 Colq Commd1 Commd10 Commd1b Commd2 Commd3 Commd4 Commd5
Commd6 Commd7 Commd8 Commd9 Comt Comtd1 Cop1 Copa Copb1 Copb2 Cope Copg1 Copg2 Cops2 Cops3 Cops4 Cops5 Cops6 Cops7a Cops7b Cops8 Cops9 Copz1 Coq10b Coq2
Coq3 Coq4 Coq5 Coq6 Coq7 Coq8a Coq8b Coq9 Coro1a Coro1b Coro1c Coro2a Coro2b Coro6 Coro7 Cotl1 Cox10 Cox11 Cox14 Cox15 Cox16 Cox17 Cox18 Cox19 Cox20
Cox4i1 Cox5a Cox5b Cox5b-ps Cox6a1 Cox6a2 Cox6b1 Cox6b2 Cox6c Cox7a1 Cox7a2 Cox7a2l Cox7b Cox7c Cox8a Coxfa4 Coxfa4l3 Cp Cpa2 Cpap Cpb1 Cpd Cpeb2 Cpeb3 Cpeb4
Cped1 Cplane1 Cplane2 Cplx2 Cpm Cpne1 Cpne2 Cpne3 Cpox Cpped1 Cpq Cpsf1 Cpsf2 Cpsf3 Cpsf4 Cpsf4l Cpsf6 Cpsf7 Cpt1a Cpt2 Cptp Cpz Cr1l Cr2 Cracd
Cracdl Cracr2a Cracr2b Cradd Cramp1 Crat Crb2 Crbn Crcp Creb1 Creb3 Creb3l2 Crebl2 Crebrf Crebzf Creg1 Creld1 Creld2 Crem Crim1 Crip1 Crip2 Cript Cripto Crispld2
Crk Crkl Crlf2 Crlf3 Crls1 Crmp1 Crnkl1 Crocc Crot Crppa Crtap Crtc1 Crtc2 Crtc3 Cry1 Cry2 Cryaa Cryba2 Crybg2 Crygn Cryl1 Cryz Cryzl1 Cryzl2 Cs
Csde1 Cse1l Csf1 Csf1r Csf2 Csgalnact1 Csgalnact2 Csk Csnk1a1 Csnk1d Csnk1e Csnk1g1 Csnk1g2 Csnk1g3 Csnk2a1 Csnk2a2 Csnk2b Cspp1 Csrnp1 Csrnp2 Csrp1 Csrp2 Cst3 Cstad Cstb
Cstf1 Cstf2 Cstf2t Cstf3 Ctbp1 Ctbp2 Ctbs Ctc1 Ctcf Ctdnep1 Ctdp1 Ctdsp1 Ctdsp2 Ctdspl Ctdspl2 Ctif Ctla2b Ctla4 Ctnna1 Ctnna3 Ctnnal1 Ctnnb1 Ctnnbip1 Ctnnbl1 Ctnnd1
Ctns Ctps1 Ctps2 Ctr9 Ctrb1 Ctsa Ctsb Ctsc Ctsd Ctse Ctsh Ctsl Ctsll3 Ctso Ctsq Ctss Ctsw Ctsz Cttnbp2nl Ctu1 Ctu2 Ctxn1 Ctxn2 Cuedc1 Cuedc2
Cul1 Cul2 Cul3 Cul4a Cul4b Cul5 Cul7 Cul9 Cuta Cutc Cux1 Cux2 Cwc15 Cwc22 Cwc25 Cwc27 Cwf19l1 Cwf19l2 Cx3cr1 Cxadr Cxcl10 Cxcl9 Cxcr2 Cxcr4 Cxcr5
Cxcr6 Cxxc1 Cxxc4 Cxxc5 Cyb561 Cyb561a3 Cyb561d1 Cyb561d2 Cyb5a Cyb5b Cyb5d1 Cyb5d2 Cyb5r1 Cyb5r3 Cyb5r4 Cyb5rl Cyba Cybb Cybc1 Cyc1 Cycs Cyfip1 Cyfip2 Cygb Cyhr1
Cyld Cyp11a1 Cyp1b1 Cyp20a1 Cyp27b1 Cyp2c55 Cyp2d22 Cyp2r1 Cyp2s1 Cyp2t4 Cyp2u1 Cyp2w1 Cyp39a1 Cyp46a1 Cyp4f13 Cyp4f16 Cyp4f18 Cyp51 Cyren Cyria Cyrib Cysltr1 Cysltr2 Cysrt1 Cystm1
Cyth1 Cyth2 Cyth3 Cytip Czib D030025P21Rik D16Ertd472e D17H6S53E D2hgdh D3Ertd751e D430041D05Rik D5Ertd579e D630044L22Rik D630045J12Rik D8Ertd738e D930020B18Rik D930048N14Rik Daam1 Dab1 Dab2ip Dach2 Dact1 Dact3 Dad1 Dag1
Daglb Dalrd3 Dand5 Dao Dap Dap3 Dapk1 Dapk3 Dapp1 Dars1 Dars2 Daxx Dazap1 Dazap2 Dbf4 Dbh Dbi Dbil5 Dbndd1 Dbnl Dbp Dbr1 Dbt Dcaf1 Dcaf10
Dcaf11 Dcaf12 Dcaf13 Dcaf15 Dcaf17 Dcaf4 Dcaf5 Dcaf6 Dcaf7 Dcaf8 Dcakd Dcbld1 Dcbld2 Dcdc2b Dclk2 Dclre1a Dclre1b Dclre1c Dcp1a Dcp1b Dcp2 Dcph1 Dcps Dctd Dctn1
Dctn2 Dctn3 Dctn4 Dctn5 Dctn6 Dctpp1 Dcun1d1 Dcun1d2 Dcun1d3 Dcun1d4 Dcun1d5 Dda1 Ddah2 Ddb1 Ddb2 Ddc Ddhd1 Ddhd2 Ddi2 Ddias Ddit3 Ddit4 Ddit4l Ddn Ddost
Ddr1 Ddr2 Ddrgk1 Ddt Ddx1 Ddx10 Ddx11 Ddx17 Ddx18 Ddx19a Ddx19b Ddx20 Ddx21 Ddx23 Ddx24 Ddx25 Ddx27 Ddx31 Ddx39a Ddx39b Ddx3x Ddx3y Ddx41 Ddx42 Ddx43
Ddx46 Ddx47 Ddx49 Ddx50 Ddx51 Ddx52 Ddx54 Ddx55 Ddx56 Ddx59 Ddx6 Ddx60 Deaf1 Decr1 Decr2 Dedd Dedd2 Def6 Def8 Defb14 Defb22 Defb25 Defb42 Defb6 Degs1
Dek Dele1 Dennd10 Dennd11 Dennd1a Dennd1b Dennd1c Dennd2a Dennd2b Dennd2c Dennd2d Dennd3 Dennd4a Dennd4b Dennd4c Dennd5a Dennd5b Dennd6a Dennd6b Denr Depdc1a Depdc1b Depdc5 Depdc7 Deptor
Dera Derl1 Derl2 Derl3 Derpc Desi1 Desi2 Det1 Dexi Dffa Dffb Dgat1 Dgat2 Dgcr2 Dgcr6 Dgcr8 Dgka Dgkd Dgke Dgkg Dgkh Dgkq Dgkz Dglucy Dguok
Dhcr24 Dhcr7 Dhdds Dhdh Dhfr Dhodh Dhps Dhrs1 Dhrs11 Dhrs13 Dhrs3 Dhrs4 Dhrs7 Dhrs7b Dhtkd1 Dhx15 Dhx16 Dhx29 Dhx30 Dhx32 Dhx33 Dhx34 Dhx35 Dhx36 Dhx38
Dhx40 Dhx57 Dhx58 Dhx8 Dhx9 Diablo Diaph1 Diaph2 Diaph3 Dicer1 Dido1 Dimt1 Dio1 Dio2 Dip2a Dip2b Dip2c Dipk1a Dipk1b Dipk1c Dipk2a Diras2 Dis3 Dis3l Dis3l2
Disp1 Disp2 Dixdc1 Dkc1 Dlat Dld Dlec1 Dleu7 Dlg1 Dlg3 Dlg4 Dlg5 Dlgap4 Dlgap5 Dlk1 Dlk2 Dll3 Dll4 Dlst Dlx1 Dlx2 Dlx4 Dmac1 Dmac2 Dmac2l
Dmap1 Dmd Dmkn Dmtf1 Dmtn Dmwd Dmxl1 Dmxl2 Dna2 Dnaaf1 Dnaaf10 Dnaaf19 Dnaaf2 Dnaaf4 Dnaaf5 Dnaaf8 Dnah1 Dnah10 Dnah17 Dnah6 Dnah7a Dnah7b Dnah8 Dnai1 Dnai2
Dnai4 Dnai7 Dnaja1 Dnaja2 Dnaja3 Dnajb1 Dnajb11 Dnajb12 Dnajb14 Dnajb2 Dnajb3 Dnajb4 Dnajb5 Dnajb6 Dnajb9 Dnajc1 Dnajc10 Dnajc11 Dnajc12 Dnajc13 Dnajc14 Dnajc15 Dnajc16 Dnajc17 Dnajc18
Dnajc19 Dnajc2 Dnajc21 Dnajc24 Dnajc25 Dnajc27 Dnajc28 Dnajc3 Dnajc30 Dnajc4 Dnajc5 Dnajc6 Dnajc7 Dnajc8 Dnajc9 Dnal4 Dnali1 Dnase1l1 Dnase1l2 Dnase1l3 Dnase2a Dnhd1 Dnlz Dnm1 Dnm1l
Dnm2 Dnm3 Dnmt1 Dnmt3a Dnmt3b Dnmt3l Dnpep Dnph1 Dntt Dnttip1 Dnttip2 Doc2b Dock1 Dock10 Dock11 Dock2 Dock3 Dock4 Dock5 Dock6 Dock7 Dock8 Dock9 Dohh Dok1
Dok2 Dok3 Dok4 Dolk Dolpp1 Donson Dop1a Dop1b Dot1l Dpagt1 Dpcd Dpep2 Dpf1 Dpf2 Dpf3 Dph1 Dph2 Dph3 Dph5 Dph6 Dph7 Dpm1 Dpm2 Dpm3 Dpp3
Dpp4 Dpp7 Dpp8 Dpp9 Dpy19l1 Dpy19l3 Dpy19l4 Dpy30 Dpysl2 Dpysl5 Dqx1 Dr1 Dram1 Dram2 Drap1 Draxin Drc1 Drc10 Drc11l Drc12 Drc3 Drc4 Drc8 Drd1 Drd4
Drg1 Drg2 Drosha Dsc2 Dsc3 Dscc1 Dsel Dsn1 Dst Dstn Dstyk Dtd1 Dtd2 Dtl Dtnb Dtnbp1 Dtwd1 Dtwd2 Dtx1 Dtx2 Dtx3 Dtx3l Dtx4 Dtymk Duox2
Duoxa1 Dus1l Dus2 Dus3l Dus4l Dusp1 Dusp10 Dusp11 Dusp12 Dusp13 Dusp14 Dusp15 Dusp16 Dusp19 Dusp2 Dusp22 Dusp23 Dusp28 Dusp3 Dusp4 Dusp5 Dusp6 Dusp7 Dusp8 Dusp9
Dut Dux Dvl1 Dvl2 Dvl3 Dxo Dym Dync1h1 Dync1i2 Dync1li1 Dync1li2 Dync2h1 Dync2i1 Dync2li1 Dynll1 Dynll2 Dynlrb1 Dynlrb2 Dynlt1 Dynlt2b Dynlt3 Dynlt4 Dynlt5 Dyrk1a Dyrk1b
Dyrk2 Dyrk3 Dyrk4 Dysf Dzank1 Dzip1 Dzip1l Dzip3 E030030I06Rik E130116L18Rik E130208F15Rik E2f1 E2f2 E2f3 E2f4 E2f5 E2f6 E2f7 E2f8 E4f1 Eaf1 Eaf2 Eapp Ear14 Ears2
Ebag9 Ebf1 Ebf3 Ebna1bp2 Ebp Ebpl Ecd Ece1 Ece2 Ech1 Echdc1 Echs1 Eci1 Eci2 Ecm1 Ecpas Ecsit Ect2 Ect2l Edar Edaradd Edc3 Edc4 Edem1 Edem3
Edf1 Ednrb Edrf1 Eea1 Eed Eef1a1 Eef1akmt1 Eef1akmt2 Eef1akmt3 Eef1akmt4 Eef1b2 Eef1d Eef1e1 Eef1g Eef2 Eef2k Eef2kmt Eefsec Eeig1 Eeig2 Eepd1 Efcab11 Efcab12 Efcab14 Efcab3
Efcab7 Efcab8 Efcab9 Efhc1 Efhd2 Efl1 Efna1 Efna2 Efna4 Efnb1 Efnb2 Efr3a Efr3b Eftud2 Egf Egfl6 Egfl7 Egflam Egln1 Egln2 Egln3 Egr1 Egr2 Ehbp1 Ehbp1l1
Ehd1 Ehd3 Ehd4 Ehhadh Ehmt1 Ehmt2 Ei24 Eid1 Eid2 Eif1 Eif1a Eif1ad Eif1ad10 Eif1ad7 Eif1ax Eif1b Eif2a Eif2ak1 Eif2ak2 Eif2ak3 Eif2ak4 Eif2b1 Eif2b2 Eif2b3 Eif2b4
Eif2b5 Eif2d Eif2s1 Eif2s2 Eif2s3x Eif2s3y Eif3a Eif3b Eif3c Eif3d Eif3e Eif3f Eif3g Eif3h Eif3i Eif3j1 Eif3j2 Eif3k Eif3l Eif3m Eif4a1 Eif4a2 Eif4a3 Eif4b Eif4e
Eif4e2 Eif4e3 Eif4ebp1 Eif4ebp2 Eif4enif1 Eif4g1 Eif4g2 Eif4g3 Eif4h Eif5 Eif5a Eif5a2 Eif5b Eif6 Eipr1 Elac1 Elac2 Elapor1 Elapor2 Elavl1 Elavl2 Elavl4 Elf1 Elf2 Elf4
Elf5 Elk3 Elk4 Ell Ell2 Elmo1 Elmo2 Elmo3 Elmod2 Elmod3 Eloa Elob Elobl Eloc Elof1 Elovl1 Elovl2 Elovl4 Elovl5 Elovl6 Elovl7 Elp1 Elp2 Elp3 Elp4
Elp5 Elp6 Emb Emc1 Emc10 Emc2 Emc3 Emc4 Emc6 Emc7 Emc8 Emc9 Emd Eme1 Eme2 Emg1 Emid1 Emilin1 Eml1 Eml2 Eml3 Eml4 Eml5 Emp1 Emp3
Emsy Emx2 Enah Enc1 Endod1 Endog Endou Endov Eng Engase Enkd1 Enkur Eno1 Eno2 Eno4 Enoph1 Enox2 Enpep Enpp1 Enpp4 Ensa Enthd1 Entpd1 Entpd5 Entpd6
Entpd7 Entr1 Entrep2 Entrep3 Eny2 Eogt Ep300 Ep400 Epas1 Epb41 Epb41l1 Epb41l2 Epb41l4b Epb41l5 Epb42 Epc1 Epc2 Epcam Epdr1 Epg5 Epha1 Epha2 Epha5 Ephb2 Ephb6
Ephx1 Ephx4 Epm2a Epm2aip1 Epn1 Epn2 Epo Epop Eprs1 Eps15 Eps15l1 Eps8 Eps8l1 Epsti1 Eral1 Erap1 Erbb2 Erbb3 Erbb4 Erbin Erc1 Ercc1 Ercc2 Ercc3 Ercc4
Ercc5 Ercc6l Ercc6l2 Ercc8 Ereg Erfe Erg Erg28 Ergic1 Ergic2 Ergic3 Erh Eri1 Eri2 Eri3 Erich1 Erich3 Erlec1 Erlin1 Erlin2 Erln Ermp1 Ern1 Ero1a Ero1b
Erp27 Erp29 Erp44 Errfi1 Esam Esco1 Esco2 Esd Esf1 Esm1 Esp8 Espl1 Espn Esr1 Esr2 Esrp2 Esrra Esrrb Esyt1 Esyt2 Etaa1 Etf1 Etfa Etfb Etfbkmt
Etfdh Etfrf1 Etl4 Etnk1 Etnk2 Ets1 Ets2 Etv1 Etv3 Etv4 Etv5 Etv6 Eva1a Eva1b Evc Evi2a Evi2b Evi5 Evi5l Evl Evpl Ewsr1 Exd1 Exd2 Exo1
Exo5 Exoc1 Exoc2 Exoc3 Exoc3l4 Exoc4 Exoc5 Exoc6 Exoc6b Exoc7 Exoc8 Exosc1 Exosc10 Exosc2 Exosc3 Exosc4 Exosc5 Exosc7 Exosc8 Exosc9 Ext1 Ext2 Extl2 Extl3 Eya1
Eya2 Eya3 Ezh1 Ezh2 Ezr F11r F12 F13a1 F2 F2r F2rl1 F2rl3 F8 F8a F9 Fa2h Faah Faap100 Faap20 Faap24 Fabp5 Fadd Fads1 Fads2 Fads6
Faf1 Faf2 Fah Fahd1 Fahd2a Faim Fam107a Fam107b Fam110a Fam110b Fam111a Fam114a1 Fam114a2 Fam117a Fam117b Fam120a Fam120b Fam120c Fam131b Fam133b Fam135a Fam13a Fam13b Fam149b Fam151b
Fam161a Fam161b Fam162a Fam163b Fam167a Fam168a Fam168b Fam169a Fam169b Fam170a Fam171a1 Fam171a2 Fam171b Fam174a Fam174c Fam178b Fam184a Fam184b Fam185a Fam186a Fam193a Fam193b Fam199x Fam204a Fam209
Fam20a Fam20b Fam216a Fam219a Fam219b Fam220a Fam221a Fam221b Fam222a Fam222b Fam227a Fam227b Fam228b Fam229b Fam234a Fam234b Fam240a Fam241a Fam241b Fam32a Fam3a Fam3c Fam43a Fam50a Fam53a
Fam53b Fam53c Fam72a Fam76a Fam76b Fam78a Fam78b Fam89b Fam8a1 Fam90a1b Fam91a1 Fam98a Fam98b Fam98c Fan1 Fanca Fancb Fancc Fancd2 Fance Fancf Fancg Fanci Fancl Fancm
Fank1 Far1 Farp2 Fars2 Farsa Farsb Fas Fasl Fasn Fastk Fastkd1 Fastkd2 Fastkd3 Fastkd5 Fat4 Fau Faxc Fbf1 Fbh1 Fbl Fbln1 Fbln2 Fbln5 Fbln7 Fbp1
Fbrsl1 Fbxl12 Fbxl13 Fbxl14 Fbxl15 Fbxl17 Fbxl18 Fbxl19 Fbxl2 Fbxl20 Fbxl3 Fbxl5 Fbxl6 Fbxl8 Fbxl9 Fbxo10 Fbxo11 Fbxo17 Fbxo2 Fbxo21 Fbxo22 Fbxo24 Fbxo25 Fbxo27 Fbxo28
Fbxo3 Fbxo30 Fbxo31 Fbxo32 Fbxo33 Fbxo34 Fbxo36 Fbxo38 Fbxo4 Fbxo42 Fbxo43 Fbxo44 Fbxo45 Fbxo46 Fbxo47 Fbxo48 Fbxo5 Fbxo6 Fbxo7 Fbxo8 Fbxo9 Fbxw10 Fbxw11 Fbxw17 Fbxw2
Fbxw20 Fbxw4 Fbxw5 Fbxw7 Fbxw8 Fbxw9 Fcamr Fcer1g Fcf1 Fcgr2b Fcgr3 Fcho1 Fchsd1 Fchsd2 Fcor Fcrl1 Fcrla Fcsk Fdft1 Fdps Fdx1 Fdx2 Fdxacb1 Fdxr Fech
Fem1a Fem1b Fem1c Fen1 Fer1l6 Ferd3l Fermt3 Ferry3 Fetub Fez1 Fez2 Fgd1 Fgd3 Fgd6 Fgf1 Fgf11 Fgf13 Fgf14 Fgf15 Fgf18 Fgf20 Fgf9 Fgfbp3 Fgfr1 Fgfr1op2
Fgfr2 Fgfr3 Fgfrl1 Fggy Fgl2 Fgr Fh1 Fhip1a Fhip1b Fhip2a Fhip2b Fhit Fhl2 Fhl3 Fhl4 Fhod1 Fibp Ficd Fig4 Figla Fignl1 Filip1 Filip1l Fimp1 Fip1l1
Fis1 Fitm1 Fitm2 Fiz1 Fkbp10 Fkbp11 Fkbp15 Fkbp1a Fkbp2 Fkbp3 Fkbp4 Fkbp5 Fkbp7 Fkbp8 Fkbpl Fkrp Fktn Flad1 Flcn Fli1 Flii Flna Flnb Flnc Flot1
Flot2 Flrt2 Flt1 Flt3l Flvcr1 Flvcr2 Flywch1 Fmc1 Fmn2 Fmnl1 Fmnl2 Fmnl3 Fmo2 Fmo5 Fmo9 Fmr1 Fn3k Fn3krp Fnbp1 Fnbp1l Fnbp4 Fndc10 Fndc11 Fndc3a Fndc3b
Fndc3c1 Fndc8 Fnip1 Fnip2 Fnta Fntb Focad Fos Fosb Fosl1 Fosl2 Foxa3 Foxb1 Foxd2 Foxh1 Foxj1 Foxj2 Foxj3 Foxk1 Foxk2 Foxm1 Foxn2 Foxn3 Foxo1 Foxo3
Foxo4 Foxo6 Foxp1 Foxp2 Foxp4 Foxq1 Foxred1 Foxred2 Fpgs Fpgt Fpr-rs6 Fra10ac1 Frat1 Frat2 Frem1 Frem2 Frg1 Frg2f1 Frmd4a Frmd4b Frmd5 Frmd6 Frmd8 Frmpd1 Frmpd4
Frs2 Frs3 Fry Fryl Fscn1 Fsd1l Fst Fstl1 Fstl3 Fstl4 Fth1 Ftl1 Fto Ftsj1 Ftsj3 Fubp1 Fubp3 Fuca1 Fuca2 Fundc1 Fundc2 Fuom Furin Fus Fut10
Fut4 Fut7 Fut8 Fuz Fv1 Fxn Fxr1 Fxr2 Fxyd5 Fxyd6 Fxyd7 Fyb1 Fyco1 Fyn Fyttd1 Fzd1 Fzd10 Fzd3 Fzd4 Fzd5 Fzd6 Fzd7 Fzd9 Fzr1 G2e3
G3bp1 G3bp2 G6pc1 G6pc2 G6pc3 G6pdx Gaa Gab1 Gab2 Gab3 Gabarap Gabarapl1 Gabarapl2 Gabbr1 Gabpa Gabpb1 Gabpb2 Gabrg2 Gabrp Gabrr2 Gadd45a Gadd45b Gadd45g Gadd45gip1 Gadl1
Gak Galc Gale Galk1 Galk2 Galm Galns Galnt1 Galnt10 Galnt11 Galnt12 Galnt2 Galnt4 Galnt5 Galnt6 Galnt7 Galr3 Galt Gamt Gan Ganab Ganc Gapdh Gapdhs Gapvd1
Gar1 Garin1a Garin3 Garin5a Garnl3 Garre1 Gars1 Gart Gas2 Gas2l1 Gas2l3 Gas7 Gata3 Gata3os Gata3un Gatad1 Gatad2a Gatad2b Gatb Gatc Gatd1 Gatd3a Gatm Gba1 Gba2
Gbe1 Gbf1 Gbp10 Gbp11 Gbp2 Gbp2b Gbp4 Gbp5 Gbp6 Gbp7 Gbp8 Gbp9 Gcat Gcc1 Gcc2 Gcdh Gcgr Gch1 Gchfr Gckr Gclc Gclm Gcn1 Gcnt1 Gcnt4
Gcsam Gcsh Gda Gdap2 Gde1 Gdf1 Gdf11 Gdf15 Gdf9 Gdi1 Gdi2 Gdpd1 Gdpd4 Gdpd5 Gdpgp1 Gem Gemin2 Gemin4 Gemin5 Gemin6 Gemin7 Gemin8 Gen1 Get1 Get3
Get4 Gfap Gfer Gfi1b Gfm1 Gfm2 Gfod1 Gfod2 Gfpt1 Gfpt2 Gfra1 Gfra2 Gfus Gfy Gga1 Gga2 Gga3 Ggact Ggct Ggcx Ggh Ggn Ggnbp1 Ggnbp2 Ggps1
Ggt1 Ggt5 Ggt7 Ggta1 Ghdc Ghitm Ghr Ghsr Gid4 Gid8 Gigyf2 Gimap1 Gimap4 Gimap5 Gimap6 Gimap7 Gimap8 Gimap9 Gin1 Ginm1 Gins1 Gins2 Gins3 Gins4 Gipc1
Gipc2 Gipc3 Git1 Git2 Gja5 Gjb3 Gjc2 Gjd4 Gk Gk5 Gkap1 Gla Glb1 Glb1l Glb1l2 Glcci1 Glce Gle1 Glg1 Gli3 Glipr1 Glipr1l1 Glipr2 Glis2 Glis3
Glmn Glmp Glod4 Glra1 Glrx Glrx2 Glrx3 Glrx5 Gls Gls2 Glt1d1 Glt8d1 Gltp Glud1 Glul Glyr1 Gm10190 Gm10192 Gm10277 Gm10300 Gm10306 Gm10382 Gm10384 Gm10392 Gm10642
Gm10644 Gm10699 Gm10715 Gm10717 Gm10718 Gm10719 Gm10720 Gm10721 Gm10722 Gm10762 Gm10778 Gm10840 Gm10941 Gm10961 Gm10964 Gm11042 Gm11168 Gm11175 Gm11983 Gm12253 Gm12258 Gm12353 Gm12695 Gm13275 Gm14190
Gm14305 Gm14325 Gm14326 Gm14399 Gm14410 Gm14412 Gm15217 Gm15446 Gm1553 Gm16181 Gm16253 Gm17324 Gm17482 Gm17490 Gm19426 Gm19684 Gm20390 Gm20422 Gm20431 Gm20441 Gm20449 Gm20458 Gm20503 Gm20517 Gm20518
Gm20521 Gm20604 Gm20683 Gm20695 Gm20696 Gm20708 Gm20715 Gm20721 Gm21028 Gm21149 Gm21738 Gm21915 Gm21974 Gm21981 Gm21985 Gm21992 Gm26566 Gm26596 Gm26620 Gm26920 Gm26938 Gm27021 Gm27029 Gm28036 Gm28041
Gm28042 Gm28043 Gm28044 Gm28047 Gm28051 Gm28053 Gm28374 Gm28557 Gm28778 Gm29394 Gm29427 Gm29609 Gm2a Gm3086 Gm3336 Gm3604 Gm3625 Gm37988 Gm42669 Gm42688 Gm42791 Gm42878 Gm42957 Gm43302 Gm43552
